Organism: Homo sapiens
Source: miEAA, GO Annotations indirect mature

microRNAs (238):
hsa-let-7b-5p, hsa-miR-1-3p, hsa-miR-106a-5p, hsa-miR-1182, hsa-miR-1200, hsa-miR-1227-3p, hsa-miR-122b-3p, hsa-miR-1236-5p, hsa-miR-1237-5p, hsa-miR-1247-3p, hsa-miR-1252-3p, hsa-miR-1266-3p, hsa-miR-1271-3p, hsa-miR-1275, hsa-miR-1277-5p, hsa-miR-1292-5p, hsa-miR-1296-3p, hsa-miR-1304-3p, hsa-miR-130b-5p, hsa-miR-140-3p, hsa-miR-1468-3p, hsa-miR-152-5p, hsa-miR-1827, hsa-miR-185-5p, hsa-miR-188-3p,
hsa-miR-190a-3p, hsa-miR-192-5p, hsa-miR-196a-3p, hsa-miR-1976, hsa-miR-19a-3p, hsa-miR-19b-3p, hsa-miR-205-3p, hsa-miR-21-3p, hsa-miR-210-3p, hsa-miR-2110, hsa-miR-2116-3p, hsa-miR-2276-5p, hsa-miR-23a-5p, hsa-miR-23b-5p, hsa-miR-25-5p, hsa-miR-26b-5p, hsa-miR-296-3p, hsa-miR-30a-5p, hsa-miR-3124-3p, hsa-miR-3135a, hsa-miR-3150b-3p, hsa-miR-3155a, hsa-miR-3155b, hsa-miR-3157-5p, hsa-miR-3160-5p,
hsa-miR-3174, hsa-miR-3175, hsa-miR-3190-5p, hsa-miR-324-3p, hsa-miR-335-3p, hsa-miR-34a-5p, hsa-miR-3606-5p, hsa-miR-371a-5p, hsa-miR-371b-5p, hsa-miR-372-5p, hsa-miR-373-3p, hsa-miR-373-5p, hsa-miR-375-3p, hsa-miR-377-5p, hsa-miR-3918, hsa-miR-3924, hsa-miR-3925-5p, hsa-miR-3926, hsa-miR-3929, hsa-miR-410-3p, hsa-miR-425-5p, hsa-miR-4260, hsa-miR-4261, hsa-miR-4263, hsa-miR-4271,
hsa-miR-4279, hsa-miR-4306, hsa-miR-4324, hsa-miR-4427, hsa-miR-4432, hsa-miR-4433a-3p, hsa-miR-4436b-5p, hsa-miR-4446-5p, hsa-miR-4478, hsa-miR-4481, hsa-miR-4488, hsa-miR-4495, hsa-miR-4496, hsa-miR-4499, hsa-miR-450a-2-3p, hsa-miR-4510, hsa-miR-451b, hsa-miR-4524b-3p, hsa-miR-455-3p, hsa-miR-455-5p, hsa-miR-4633-3p, hsa-miR-4639-3p, hsa-miR-4640-5p, hsa-miR-4644, hsa-miR-4649-3p,
hsa-miR-4665-5p, hsa-miR-4689, hsa-miR-4696, hsa-miR-4697-5p, hsa-miR-4704-3p, hsa-miR-4722-3p, hsa-miR-4722-5p, hsa-miR-4723-5p, hsa-miR-4725-3p, hsa-miR-4726-5p, hsa-miR-4727-5p, hsa-miR-4745-5p, hsa-miR-4753-3p, hsa-miR-4755-3p, hsa-miR-4755-5p, hsa-miR-4765, hsa-miR-4768-3p, hsa-miR-4768-5p, hsa-miR-4769-3p, hsa-miR-4784, hsa-miR-484, hsa-miR-485-3p, hsa-miR-485-5p, hsa-miR-491-5p, hsa-miR-498-5p,
hsa-miR-5006-3p, hsa-miR-5006-5p, hsa-miR-5008-3p, hsa-miR-5008-5p, hsa-miR-5011-5p, hsa-miR-508-5p, hsa-miR-5093, hsa-miR-511-5p, hsa-miR-513a-5p, hsa-miR-5186, hsa-miR-532-3p, hsa-miR-539-3p, hsa-miR-544a, hsa-miR-544b, hsa-miR-548ac, hsa-miR-548aj-5p, hsa-miR-548aw, hsa-miR-548bb-3p, hsa-miR-548d-3p, hsa-miR-548f-5p, hsa-miR-548g-5p, hsa-miR-548h-3p, hsa-miR-548n, hsa-miR-548s, hsa-miR-548x-5p,
hsa-miR-548z, hsa-miR-550a-3-5p, hsa-miR-550a-5p, hsa-miR-550b-2-5p, hsa-miR-551b-5p, hsa-miR-5572, hsa-miR-5584-5p, hsa-miR-5698, hsa-miR-580-3p, hsa-miR-604, hsa-miR-6070, hsa-miR-6077, hsa-miR-6086, hsa-miR-6089, hsa-miR-6127, hsa-miR-6129, hsa-miR-6130, hsa-miR-6133, hsa-miR-616-5p, hsa-miR-642a-3p, hsa-miR-642a-5p, hsa-miR-642b-3p, hsa-miR-647, hsa-miR-6499-3p, hsa-miR-6500-5p,
hsa-miR-6501-3p, hsa-miR-6509-3p, hsa-miR-6512-3p, hsa-miR-6512-5p, hsa-miR-6516-5p, hsa-miR-654-3p, hsa-miR-658, hsa-miR-660-3p, hsa-miR-665, hsa-miR-6720-5p, hsa-miR-6727-3p, hsa-miR-6731-5p, hsa-miR-6734-3p, hsa-miR-6737-3p, hsa-miR-6747-3p, hsa-miR-6749-3p, hsa-miR-6751-5p, hsa-miR-6760-5p, hsa-miR-6762-3p, hsa-miR-6762-5p, hsa-miR-6780b-5p, hsa-miR-6791-3p, hsa-miR-6794-3p, hsa-miR-6795-5p, hsa-miR-6796-3p,
hsa-miR-6803-5p, hsa-miR-6808-5p, hsa-miR-6809-3p, hsa-miR-6817-5p, hsa-miR-6829-3p, hsa-miR-6830-3p, hsa-miR-6833-3p, hsa-miR-6842-3p, hsa-miR-6845-3p, hsa-miR-6845-5p, hsa-miR-6846-5p, hsa-miR-6848-5p, hsa-miR-6849-3p, hsa-miR-6858-5p, hsa-miR-6869-5p, hsa-miR-6870-5p, hsa-miR-6873-5p, hsa-miR-6874-5p, hsa-miR-6884-5p, hsa-miR-6887-5p, hsa-miR-6889-3p, hsa-miR-6892-3p, hsa-miR-6893-5p, hsa-miR-7109-3p, hsa-miR-7109-5p,
hsa-miR-7110-3p, hsa-miR-7111-5p, hsa-miR-7113-5p, hsa-miR-7157-3p, hsa-miR-7160-5p, hsa-miR-766-3p, hsa-miR-766-5p, hsa-miR-7702, hsa-miR-8085, hsa-miR-873-3p, hsa-miR-940, hsa-miR-99a-3p, hsa-miR-99b-3p

microRNA set: single-stranded DNA endodeoxyribonuclease activity (GO:0000014)
